# arteriosclerosis

Organism: Homo sapiens
Source: Harmonizome dataset HPO Gene-Disease Associations
Set type: phenotype
Association: gene-phenotype associations by mapping disease genes to disease phenotypes
Measurement: association by data aggregation

An artery disease that is characterized by a thickening and hardening of arterial walls in the arteries. (Human Disease Ontology, DOID_2349)

Genes (82):
ABCA1, ABCC6, ABCG5, ABCG8, ACTA2, AGPAT2, AGXT, AKT2, ALMS1, ANTXR1, APOA1, APOB, APOE, BANF1, BAZ1B, BRAF, BSCL2, C4A, CALR, CAV1, CBS, CLIP2, CTLA4, CYP27A1, ELN,
ENPP1, FOS, GGCX, GLA, GLB1, GTF2I, GTF2IRD1, HGD, HLA-B, HLA-DPB1, HTRA1, IDUA, IL10, IL12B, IL12RB2, IL23R, JAK2, KCNJ5, LCAT, LDLRAP1, LIMK1, LIPA, LIPC, LMNA, LPA,
LPL, MEFV, MLX, MPL, MYH11, MYH9, NOD2, NOTCH3, NPC1, NPC2, PPARG, PRTN3, PTEN, PTPN11, PTPN22, RAF1, RFC2, SC5D, SERPIND1, SH2B3, SLC2A10, SMARCAL1, SMPD1, STAT4, TBL2,
TET2, TLR4, TNFRSF1A, TNXB, TP53, WRN, ZMPSTE24

Link: http://compbio.charite.de/hpoweb/showterm?id=HP:0002634
